Disease: Malaria, Falciparum
Species: Homo sapiens
Database: DisGeNET, all sources
UMLS: C0024535
Class: Disease or Syndrome

Score 0.3 or more (4):
CR1, HBB, CLEC11A, FAS

Score 0.1 to 0.3 (3):
G6PD TNF HDGFL2

Score below 0.1, mostly text-mined (151):
DHFR, ABO, ATAD1, CD36, FCGR2A, IL10, CRP, HP, MECP2, RECQL4, ENOSF1, ANGPT2, CYP2C8, ICAM1, MBL2, ABCB1, TBC1D9, RN7SL263P, BSG, CD14, DNAH8, FCGR2B, FCGR3A, FCGR3B, GSTM1,
HMOX1, IFNG, IGHG3, KCNG1, KRT13, MMP9, MSMB, MST1, NOS2, PTGS2, CCL5, CX3CL1, SELE, SMARCB1, THBD, FCGR2C, ADAMTS13, TLR9, HAMP, TMPRSS13, LMLN, SERPINA3, ACTG1, ACTG2, ADORA2A,
ADRB2, AGRP, AMPD1, VPS51, CASP3, CD1E, CD27, CD40LG, CD47, CHI3L1, CHIT1, CLU, CCR5, ABCC2, CYBB, F3, FDPS, FOXO3, ACKR1, FYB1, GRK5, GPX1, GSR, GSTM2, GSTP1,
GZMB, HBE1, HLA-A, HLA-B, HLA-C, HLA-DRB1, HPX, HSPA1A, HSPA1B, DNAJB1, IFNGR1, IL1A, IL1B, IL1RN, IL2, IL3, IL4, IL7, IL7R, IL12B, IL13, IL18, INSRR, IRF1, IRF7,
MXD1, MIF, MIP, MT-CO2, NOS1, PECAM1, PGM1, RIEG2, SMN1, SMN2, TAC1, TRBV20OR9-2, TGFB2, TLR1, TLR4, YWHAE, FGF23, CNTNAP1, PDXK, ARTN, PPIG, GGPS1, FHL5, APOBEC3B, FAM53B,
PROCR, GNLY, ACOT7, SLC17A5, DCPS, FOXP3, ISYNA1, UGT1A9, CASZ1, MCCC1, SLURP1, KLHL1, IL21, HAVCR2, IL33, TIMD4, TIRAP, IL23R, DNAJB1P1, ACTBL2, POTEKP, POTEM, NCF1, SYCE1L, LINC01672,
MTCO2P12
